Curated Gene Ontology annotations of one organism
Evidence codes: ISS sequence or structural similarity

NADH dehydrogenase (ubiquinone) activity (molecular function, GO:0008137)
- MT-ND4L (NADH-ubiquinone oxidoreductase chain 4L): enables, ISS

mitochondrial inner membrane (cellular component, GO:0005743)
- MT-CYB (Cytochrome b): located in, ISS
- MT-ND4L: located in, ISS

respiratory chain complex I (cellular component, GO:0045271)
- MT-ND4L: part of, ISS

Organism: Hydropotes inermis
